TXNDC8 (Homo sapiens): relations recorded in curated interaction databases

TXNDC8 interacts with ANKRD13A (BioGRID) [PMID 33961781]; PCBP4 (BioGRID) [PMID 33961781]; POTEKP (BioGRID) [PMID 33961781]; PRKN (BioGRID) [PMID 35256949]; S100P (BioGRID) [PMID 33961781]; ZRANB1 (BioGRID) [PMID 35944360].